Disease: X-linked thrombocytopenia with beta-thalassemia
Species: Caenorhabditis elegans
Database: Alliance of Genome Resources disease annotations
Description: A hematopoietic system disease characterized by variable thrombocytopenia, hemolytic anemia, splenomegaly, and abnormalities in hemoglobin chain synthesis resulting in imbalance between the alpha and beta chains that has material basis in homozygous or hemizygous missense mutation in the DNA binding domain of the GATA1 gene on chromosome Xp11.23.
Identifier: DOID:0111767
Synonyms: beta-thalassemia-X-linked thrombocytopenia syndrome; thrombocytopenia, platelet dysfunction, hemolysis, and imbalanced globin synthesis; XLTT
Parent terms: is a X-linked recessive disease; is a beta thalassemia; is a thrombocytopenia; is a Hemolysis
Evidence codes: IEA electronic annotation

Associated genes (1):
- elt-1 (GATA-type domain-containing protein;Transcription factor elt-1): implicated via orthology, IEA based on GATA1 (Hsa)
